# LINC02652

Organism: Homo sapiens
Source: Enrichr library lncHUB lncRNA Co-Expression
Set type: genes whose expression correlates most with the named gene across public RNA-seq samples
Resource: https://amp.pharm.mssm.edu/lnchub/

Genes (100):
- ABHD11 (abhydrolase domain containing 11)
- AGBL5 (AGBL carboxypeptidase 5)
- ANKRD16 (ankyrin repeat domain 16)
- ARMC10 (armadillo repeat containing 10)
- ATP5F1C (ATP synthase F1 subunit gamma)
- ATRAID (all-trans retinoic acid induced differentiation factor)
- BANF1 (barrier to autointegration nuclear assembly factor 1)
- BBLN (bublin coiled coil protein)
- BCAM (basal cell adhesion molecule (Lutheran blood group))
- BCL7C (BAF chromatin remodeling complex subunit BCL7C)
- C2orf15 (chromosome 2 open reading frame 15)
- C6orf52 (chromosome 6 open reading frame 52)
- CAMKMT (calmodulin-lysine N-methyltransferase)
- CATSPERH (catsper channel auxiliary subunit eta)
- CLDN3 (claudin 3)
- CMTM7 (CKLF like MARVEL transmembrane domain containing 7)
- CTU1 (cytosolic thiouridylase subunit 1)
- CTXN1 (cortexin 1)
- DMAC1 (distal membrane arm assembly component 1)
- DYRK1B (dual specificity tyrosine phosphorylation regulated kinase 1B)
- E2F5 (E2F transcription factor 5)
- EFNA4 (ephrin A4)
- EMX2 (empty spiracles homeobox 2)
- FAM171A2 (family with sequence similarity 171 member A2)
- FAM90A1 (family with sequence similarity 90 member A1)
- FGF18 (fibroblast growth factor 18)
- FOLR1 (folate receptor alpha)
- FTCDNL1 (formiminotransferase cyclodeaminase N-terminal like)
- GARIN5A (golgi associated RAB2 interactor 5A)
- HOXD3 (homeobox D3)
- HOXD4 (homeobox D4)
- IER5L (immediate early response 5 like)
- IMPG2 (interphotoreceptor matrix proteoglycan 2)
- KCNK15 (potassium two pore domain channel subfamily K member 15)
- KLHL14 (kelch like family member 14)
- LEMD1 (LEM domain containing 1)
- LGR6 (leucine rich repeat containing G protein-coupled receptor 6)
- LRRC61 (leucine rich repeat containing 61)
- LRRTM1 (leucine rich repeat transmembrane neuronal 1)
- LZTS3 (leucine zipper tumor suppressor family member 3)
- MOSPD3 (motile sperm domain containing 3)
- MRPL3 (mitochondrial ribosomal protein L3)
- NR2F6 (nuclear receptor subfamily 2 group F member 6)
- OR4C16 (olfactory receptor family 4 subfamily C member 16)
- OST4 (oligosaccharyltransferase complex subunit 4, non-catalytic)
- OVOL2 (ovo like zinc finger 2)
- PARS2 (prolyl-tRNA synthetase 2, mitochondrial)
- PGLS (6-phosphogluconolactonase)
- PNOC (prepronociceptin)
- POLR2I (RNA polymerase II subunit I)
- POLR2J (RNA polymerase II subunit J)
- PRSS21 (serine protease 21)
- PSENEN (presenilin enhancer, gamma-secretase subunit)
- RBIS (ribosomal biogenesis factor)
- RFXANK (regulatory factor X associated ankyrin containing protein)
- RPL10A (ribosomal protein L10a)
- RPL18A (ribosomal protein L18a)
- RPL28 (ribosomal protein L28)
- RPL30 (ribosomal protein L30)
- RPL32 (ribosomal protein L32)
- RPL37A (ribosomal protein L37a)
- RPP38 (ribonuclease P/MRP subunit p38)
- RPS10 (ribosomal protein S10)
- RPS10-NUDT3 (RPS10-NUDT3 readthrough)
- RPS27A (ribosomal protein S27a)
- RPS7 (ribosomal protein S7)
- RPS8 (ribosomal protein S8)
- SAMD10 (sterile alpha motif domain containing 10)
- SIX5 (SIX homeobox 5)
- SLC29A2 (solute carrier family 29 member 2)
- SOX12 (SRY-box transcription factor 12)
- SOX17 (SRY-box transcription factor 17)
- STMP1 (short transmembrane mitochondrial protein 1)
- TATDN1 (TatD DNase domain containing 1)
- THAP8 (THAP domain containing 8)
- THNSL1 (threonine synthase like 1)
- TMEM139 (transmembrane protein 139)
- TMEM179B (transmembrane protein 179B)
- TMEM216 (transmembrane protein 216)
- TMEM221 (transmembrane protein 221)
- TMEM223 (transmembrane protein 223)
- TMEM238 (transmembrane protein 238)
- TRIR (telomerase RNA component interacting RNase)
- UBE2E3 (ubiquitin conjugating enzyme E2 E3)
- VDAC2 (voltage dependent anion channel 2)
- WT1 (WT1 transcription factor)
- YIPF2 (Yip1 domain family member 2)
- ZBTB45 (zinc finger and BTB domain containing 45)
- ZFPL1 (zinc finger protein like 1)
- ZNF467 (zinc finger protein 467)
- ZNF503 (zinc finger protein 503)
- ZNF574 (zinc finger protein 574)
- ZNF579 (zinc finger protein 579)
- ZNF580 (zinc finger protein 580)
- ZNF628 (zinc finger protein 628)
- ZNF771 (zinc finger protein 771)
- ZNF777 (zinc finger protein 777)
- ZNF837 (zinc finger protein 837)
- ZNF90 (zinc finger protein 90)
- ZP3 (zona pellucida glycoprotein 3)
